# double-strand break repair via synthesis-dependent strand annealing (GO:0045003)

Organism: Homo sapiens
Source: miEAA, GO Annotations indirect mature

microRNAs (71):
hsa-miR-122-3p, hsa-miR-1247-3p, hsa-miR-1262, hsa-miR-127-3p, hsa-miR-1277-5p, hsa-miR-1295b-5p, hsa-miR-146a-5p, hsa-miR-190a-3p, hsa-miR-1910-3p, hsa-miR-1912-3p, hsa-miR-192-5p, hsa-miR-193b-3p, hsa-miR-1976, hsa-miR-223-5p, hsa-miR-26b-5p, hsa-miR-3120-3p, hsa-miR-3150b-3p, hsa-miR-3616-5p, hsa-miR-3908, hsa-miR-410-3p, hsa-miR-4257, hsa-miR-4268, hsa-miR-4448, hsa-miR-4484, hsa-miR-4514,
hsa-miR-4645-5p, hsa-miR-4651, hsa-miR-4673, hsa-miR-4689, hsa-miR-4692, hsa-miR-4701-3p, hsa-miR-4710, hsa-miR-4722-3p, hsa-miR-4784, hsa-miR-4795-5p, hsa-miR-4803, hsa-miR-5011-5p, hsa-miR-511-3p, hsa-miR-519a-3p, hsa-miR-519b-3p, hsa-miR-519c-3p, hsa-miR-548aa, hsa-miR-548ac, hsa-miR-548an, hsa-miR-548ap-3p, hsa-miR-548bb-3p, hsa-miR-548d-3p, hsa-miR-548h-3p, hsa-miR-548t-3p, hsa-miR-548z,
hsa-miR-5580-3p, hsa-miR-573, hsa-miR-574-5p, hsa-miR-580-5p, hsa-miR-6075, hsa-miR-6134, hsa-miR-6511a-5p, hsa-miR-6727-3p, hsa-miR-6736-5p, hsa-miR-6746-3p, hsa-miR-6747-3p, hsa-miR-6748-5p, hsa-miR-6768-3p, hsa-miR-6769a-5p, hsa-miR-6769b-5p, hsa-miR-6772-3p, hsa-miR-6858-5p, hsa-miR-6867-5p, hsa-miR-765, hsa-miR-889-3p, hsa-miR-92a-3p
